Organism: Mus musculus
Source: miEAA, miRTarBase mature

microRNAs (7):
- mmu-miR-466m-3p
- mmu-miR-466f-3p
- mmu-miR-466i-3p
- mmu-miR-466o-3p
- mmu-miR-329-3p
- mmu-miR-186-5p
- mmu-miR-362-3p

microRNA set: Mmp12
